FGA (Homo sapiens): relations recorded in MSigDB transcription factor motif sets

FGA has its expression controlled by AR; CEBPA; CEBPB; FOXA1; FOXO4; HNF1A; STAT5A; STAT5B; TEAD1.